microRNA set: cellular response to decreased oxygen levels
Species: Mus musculus
Database: miEAA, miRPathDB GO Biological process mature

microRNAs (7):
mmu-miR-151-5p, mmu-miR-1936, mmu-miR-3074-2-3p, mmu-miR-509-5p, mmu-miR-5110, mmu-miR-697, mmu-miR-713
